Organism: Xenopus tropicalis
Source: Gene Ontology annotations
Aspect: biological process
Evidence codes: IBA biological aspect of ancestor; IEA electronic annotation

Genes annotated directly: acts upstream of or within, IEA (7):
- mtss1 (metastasis suppressor 1, gene 1)
- baiap2l2 (BAI1 associated protein 2 like 2)
- LOC100485322 (brain-specific angiogenesis inhibitor 1-associated protein 2)
- mtss2 (MTSS I-BAR domain containing 2)
- baiap2l1 (BAI1 associated protein 2 like 1)
- mtss1.2 (metastasis suppressor 1, gene 2)
- baiap2 (BAI1-associated protein 2)

Genes annotated directly: involved in, IBA (5):
- fer1l4 (fer-1-like family member 4)
- fer1l6 (fer-1-like family member 6)
- LOC101734097 (fer-1-like protein 4)
- otof (otoferlin)
- tlcd2 (TLC domain containing 2)

Further genes annotated to more specific terms (44):
ahnak2 ano6 ano9 arv1 bin2 bin3 cav1 cav2 cav3 cav3.2 degs1 dysf dysfl LOC100487361 LOC100489081 LOC100490855 LOC100497953 LOC101731311 LOC101732476 LOC101732542 LOC116409852 MGC147475 myof myrf pacsin1
pacsin2 pacsin3 plscr1 plscr2 plscr3 plscr4 plscr5 prx snx18 snx33 snx9 syt7 trim72 XB5922676 XB5932841 xkr4 xkr6 xkr7 xkr8

GO term: plasma membrane organization
A process that is carried out at the cellular level which results in the assembly, arrangement of constituent parts, or disassembly of the plasma membrane.
Identifier: GO:0007009
Synonyms: plasma membrane organisation
Parent terms: is a membrane organization; part of endomembrane system organization
Child terms with annotated genes: plasma membrane repair (6); plasma membrane phospholipid scrambling (18); T-tubule organization (4); myelin maintenance (4); plasma membrane raft organization (7); regulation of plasma membrane sterol distribution (1); plasma membrane tubulation (9)
